Organism: Rattus norvegicus
Source: miEAA, GO Annotations indirect mature

microRNAs (1):
rno-miR-34a-5p

microRNA set: positive regulation of long-chain fatty acid import across plasma membrane (GO:0010747)
